# B cell antigen processing and presentation

Organism: Mus musculus
Source: Gene Ontology annotations
Aspect: biological process
Evidence codes: IEA electronic annotation; ISO sequence orthology

The process in which a B cell expresses antigen (peptide or lipid) on its cell surface in association with an MHC protein complex.

Genes annotated directly (2):
- Fcer2a (Fc receptor, IgE, low affinity II, alpha polypeptide): involved in, IEA; ISO
- Ighe (Immunoglobulin heavy constant epsilon): involved in, ISO

Identifier: GO:0002450
Synonyms: B lymphocyte antigen processing and presentation; B-cell antigen processing and presentation; B-lymphocyte antigen processing and presentation
Parent terms: is a antigen processing and presentation; part of B cell mediated immunity
